# PMC8771839-ijbsv18p1039s1.xlsx-up-gene Id

Organism: Homo sapiens
Source: Enrichr library Rummagene signatures
Set type: gene sets mined from supplementary tables of open-access papers
Resource: https://rummagene.com/

Labelled up (516):
ABAT, ABHD14B, ABTB2, ABTB3, ACSM3, ADAMTSL1, ADARB1, ADSS1, AFDN, AHCYL2, AHNAK2, AIG1, AJUBA, ALCAM, ALPK1, ALS2CL, AMOT, AMOTL2, AMY1A, AMY1B, AMY1C, AMY2A, AMY2B, ANTXR2, ANXA1,
APBB2, APOBEC3B, APOBEC3D, APOBEC3F, APOBEC3G, APOBEC3H, APOL1, APOL2, ARHGAP12, ARHGAP22, ARHGAP26, ARHGAP44, ARHGEF2, ARHGEF28, ARID5B, ARMCX3, ARMH4, ATF3, ATG16L2, ATP2B4, ATXN1, AXL, B2M, BAIAP3, BATF2,
BBC3, BCAR3, BCL2L1, BCL6, BCL9L, BHLHE41, BIRC3, BNIP3L, BTG2, C1S, CA3, CAB39L, CADPS2, CALB2, CALD1, CAMK2D, CAMLG, CASP4, CASP5, CASZ1, CCDC141, CCDC191, CCN1, CCND1, CCND2,
CD4, CD44, CD82, CD99L2, CDK18, CDKN1C, CDKN2A, CDKN2B, CDON, CDS1, CEBPG, CFAP263, CHD2, CHMP1B, CLIP2, CMBL, CMTR2, COBL, COL13A1, COLGALT2, CORIN, CORO2A, CPEB2, CPVL, CRELD1,
CRMP1, CRTAP, CRY1, CRYL1, CSF2, CTH, CTIF, CTNNBIP1, CYLD, CYP11A1, CYP2E1, DBP, DDIT4, DDX60, DEPTOR, DGKA, DGKI, DHTKD1, DIP2A, DIRAS2, DLGAP4, DNHD1, DOP1B, DTX4, DUSP1,
DUSP16, DYSF, EBI3, EDEM1, EEIG1, EFR3B, EIF1, EIF2AK4, EIF4B, EMP1, ENC1, ENG, ERBB3, ERMP1, EVA1A, EZH1, FAM110C, FAM20A, FBXL20, FBXL5, FBXW8, FCER2, FGD6, FHIP1A, FILIP1L,
FKBP14, FKBP15, FLCN, FMN1, FNBP1L, FOS, FOSL2, FOXN3, FOXO3, FRAS1, FRMD6, FTL, FUCA1, FZD4, GAB2, GAB4, GABARAPL1, GABARAPL2, GABARAPL3, GADD45A, GBP1, GBP2, GBP3, GCKR, GDF11,
GDPD5, GIPR, GJB3, GLB1, GLIPR1, GLS2, GLTP, GNPDA1, GPATCH2L, GPR155, GPRC5A, GRB10, GRK5, GSK3B, H3C13, H3C14, H3C15, H3C2, HABP4, HAPLN3, HAS2, HBEGF, HDAC9, HEBP1, HIVEP2,
HKDC1, HOXB8, HOXB9, HSH2D, HYDIN, ICA1, IDS, IDUA, IFFO2, IFI44, IFI44L, IFIH1, IFIT1, IFIT1B, IFIT2, IFIT3, IFITM1, IFITM3, IGF1R, IGF2BP2, IGIP, IL15, IL23A, IMMP2L, ISYNA1,
ITGA3, ITGAX, ITPR1, ITPR3, JAK3, JAKMIP3, KCNJ4, KCNN4, KCNQ3, KCTD12, KDM7A, KIAA1217, KIAA1755, KIZ, KLF15, KLF4, KLF9, KLHL24, LACC1, LAMB1, LAMB3, LCA5, LDAF1, LDHD, LEPR,
LETMD1, LGALS3BP, LIX1L, LRRC23, LTB, LURAP1L, MACF1, MANBA, MAP2, MAST4, MBD5, MCTP1, MEGF6, METTL25B, MEX3B, MGLL, MICAL2, MID2, MIEF2, MMP14, MMP15, MPP7, MR1, MSN, MST1R,
MT1X, MT2A, MTIF3, MUC3A, MUC3B, MVP, MX1, MX2, MYBL1, MYCL, MYCLP1, MYL12A, MYL12B, MYO15B, MYO5B, MYOF, MYOM1, NABP1, NAV1, NAV2, NBR1, NEDD4L, NEURL3, NFE2L3, NFKBIA,
NLRP1, NME7, NMRK1, NPC2, NPHS1, NR1D2, NR4A3, NRN1, OAS1, OAS2, OASL, OPHN1, OPTN, OSBPL1A, OTUD1, P4HA1, PAIP2B, PAN2, PARD3B, PATJ, PATL2, PCDH1, PCDHA10, PCDHB10, PCDHB11,
PCDHB12, PCDHB9, PDCD4, PDE4DIP, PELI2, PFKFB2, PGGHG, PHF21A, PIK3IP1, PKD1L2, PKP2, PLAU, PLCXD2, PLXNA2, PNPLA7, PNRC1, PODXL, POLR3GL, POU2F2, PPFIBP2, PPM1H, PRDM8, PREX1, PRKAG2, PRKCA,
PRKCG, PRMT5, PRSS23, PRSS8, PSAT1, PTCHD4, PTP4A3, PTPN14, PTPRB, PTPRG, PTPRR, R3HDM2, RAD51B, RAG1, RBMS2, REEP6, RENBP, REPS2, RFX5, RGMB, RGS10, RHOBTB1, RNF213, RNF24, RNF43,
ROBO4, RPL12, RPL9, RPS27A, RPS6KA2, RSAD2, RUNX2, S100A14, SACK1A, SAMD11, SAMD4A, SAMD5, SARS1, SAT1, SATB1, SCARF1, SCNN1A, SDC4, SEL1L3, SEMA3A, SEMA3D, SERINC5, SERPINA1, SERPINB1, SERPINE2,
SERTAD2, SESN3, SGIP1, SGSM1, SH2D2A, SH2D3C, SH2D5, SH3BP4, SH3RF2, SH3TC2, SLC22A23, SLC25A27, SLC2A12, SLC46A3, SLC9A7, SLFN5, SMAD3, SMCO2, SMIM14, SOX4, SPATA18, SPRY1, SRGAP1, ST3GAL5, STAT2,
STAT4, STPG1, STX3, SULF1, TAS2R19, TAS2R20, TAS2R30, TAS2R31, TAS2R33, TAS2R36, TAS2R43, TAS2R45, TAS2R46, TAS2R50, TBC1D2, TBC1D23, TBC1D4, TBC1D8B, TCAF2, TCAF2C, TCP11L2, TDRKH, TENT5B, TFAP2A, TGFA,
TGFBR3, TGIF1, TGM2, TJP3, TLCD2, TLE4, TM7SF3, TMEM40, TMEM8B, TMTC2, TNF, TNFAIP3, TNFRSF21, TNFRSF9, TNIP1, TNS4, TNXA, TNXB, TOM1L2, TP53INP1, TPM4, TRAF1, TRAF3IP2, TRIM2, TRNP1,
TRPC1, TSLP, TSPAN13, TTBK2, TTN, TUBAL3, TXNIP, TYRP1, UAP1, UBE2E1, UBE2H, UNC5B, USP2, UST, VAX2, VCL, VEZT, VWA5B2, WBP1, WIPI1, WNT2B, WNT4, WWC1, WWTR1, YPEL3,
YPEL4, YPEL5, ZBTB38, ZC3H6, ZDHHC11, ZDHHC11B, ZDHHC9, ZFP36L1, ZKSCAN1, ZMAT3, ZMIZ1, ZNF274, ZNF277, ZNF467, ZNF474, ZSCAN30

Study: PMC8771839
